Gene set: Anterior hypothalamic nucleus, posterior part
Species: Mus musculus (genes given as human orthologs)
Database: Harmonizome dataset Allen Brain Atlas Adult Mouse Brain Tissue Gene Expression Profiles
Set type: tissue
Association: gene-tissue associations by differential expression of gene across tissues
Measurement: gene expression by in situ hybridization

High expression (845):
AMHR2, YOD1, GPR50, CHRM5, TRIM45, MAK, ZNF519, ASCL2, EHHADH, CCL24, IFNE, NTPCR, CDH4, MAP1S, IL27RA, ADRA2A, THAP4, GRAP, NEMP2, RS1, COX19, NAPEPLD, REV3L, TRAPPC14, RGS11,
POLDIP3, IPO9, TLL2, ASAH1, SLC29A3, ORMDL1, CPLANE1, DICER1, EPO, NDUFAF8, FDX1, C5, RD3, PSMG1, TRIP6, ITGB6, PKD1L1, DAPL1, ITGA10, AGBL2, KIFAP3, SULT2B1, ULK3, GALNS, MTX2,
ANKRD2, PUSL1, EPCAM, TBC1D8B, PRRT4, LY96, AMY2B, EEF2KMT, SLC16A3, VWC2, ATOH1, NIPAL4, TRHR, IFNLR1, KDELR2, CUTC, BAK1, SENP7, FGFRL1, POLR1D, BAG2, QPCTL, RAB39B, PRRX1, COL22A1,
HAP1, GNAI2, CNN2, FAM53C, RPL31, NEU2, GPALPP1, GALR1, RIPK2, SZRD1, KLHL36, WRNIP1, RRM2B, PRKD1, SUFU, RRM1, STAG3, TBPL2, CEP20, NR5A1, KRT8, LRRC15, ZCCHC18, ATG2B, DISP3,
OXT, DARS2, ZBTB5, TCEA3, BANK1, EFCAB9, MEMO1, C3orf18, DDX24, RFXANK, RPL3L, GJD4, SEMA4F, ARHGAP27, AASDHPPT, AATF, CCT5, UCN3, SLC37A1, GASK1A, CTXN2, PMCH, AGMO, ANKRD1, MOV10,
TMT1A, C9orf152, PHRF1, SETD5, DYNC2H1, FSCN2, GRTP1, ADAMTS1, ZFR, ZNF558, ZMYM5, HSPA13, MBOAT7, AK2, TMX1, ZNF267, GUCY2F, GNL3, FTSJ3, ATXN7L3B, GPR149, FEZF1, STARD3NL, CPB2, VKORC1L1,
GOT1L1, AHCY, LGALS12, TMX4, CFAP45, CLEC1B, PICK1, CSN2, ECT2, ACIN1, SCAP, ELF1, ARVCF, GPLD1, PRMT1, SPINK5, ZNF407, BIRC3, MYD88, HCRT, SART1, RABIF, TRA2B, ASB15, CDC7,
NGB, ACADSB, DDX55, KPLCE, FAM20B, CISH, GNB3, RFC5, SHCBP1L, ENTPD1, RDH12, ALDH3B1, NR0B1, ARHGAP4, MMRN1, CD300LB, MOSPD2, MARCHF1, SAMSN1, CHAC1, HOXA4, SIGLECL1, TNFRSF8, DMAC2L, ADAM21,
N4BP1, NAA20, MICOS13, FRAT1, RNF186, TAF4B, ERG, CHSY1, IFT27, ESYT3, RNASE2, CAMSAP1, MARCHF7, LIMK1, DNAJB9, CYP2J2, MS4A7, INTS3, MYOCD, DEPTOR, NCAPG, TAS1R1, TIAL1, ERCC3, ALDOB,
DNAJC10, ALX3, FAM50A, EID2B, GYS2, NENF, SETD4, PGRMC1, ADGRG1, LONRF3, SEC61A2, NLRC4, OOEP, APOA5, ONECUT1, SPATA24, SLC13A5, PLA2G6, USP27X, ALOX15, RNF25, LGALS8, TEAD2, RHBG, EPHX3,
GNL3L, PPP1R14C, CHAF1B, TRABD, LAMA4, RXFP3, RMDN2, AFP, CASP3, NOVA1, PDGFRA, MRGPRE, CCNC, CREB1, TAOK2, SMAD5, HINT2, MOSMO, ALK, SSC5D, POT1, SPINT1, VAX1, HSD3B7, GTF3C2,
KDM5A, NMUR2, RTL5, CD163, TRIL, B4GALT4, DEFB116, CACNA2D1, ZC3H14, PIK3IP1, FKBP6, IGSF8, CTLA4, ALG5, RWDD3, EIF3H, SLC5A12, TTC5, MESD, XIRP2, BCL2L14, TACR3, BTLA, SLC8A3, CAPN6,
DYNLT4, GBP5, GEMIN4, SNX22, HMBS, ATAD5, PACC1, EZH1, KCNK7, RRS1, ACP7, CLDN12, ITIH3, CYP21A2, WSB1, VTI1B, TXNDC17, CFAP77, ZMYND10, RRP7A, A1BG, TEX22, ATP13A4, ANKRD34A, CDHR2,
ODAD4, PIAS4, FBXO10, OR8H1, MMGT1, MSH4, ICA1L, IFI44L, ATP8A1, SWSAP1, TLR9, AKAP8, ANAPC5, CBLC, BYSL, PRPSAP2, SKA1, SPTLC3, CERS4, CRHR2, SYNPO2L, PRPF3, USP29, UGDH, UFL1,
FLT3LG, TMEM150B, SMTNL2, SPCS2, HYOU1, CRTC3, PRSS37, MAPK1IP1L, RNF135, JAM3, PPM1N, BLCAP, NEURL3, LARS2, C4orf33, SBSN, SELP, LOC728392, DNAJB8, ALPK3, MSLN, IL4R, CEBPA, ATG4A, SNAPC1,
IL10RB, CTH, CHD1L, PDXK, HOXB1, KISS1R, GTF2H2, EEF1G, CCNJ, OR56A3, SNAPC3, ANKRD22, TMEM87B, TMEM9, CEP170, SPX, IGBP1, CNGA4, MRGPRX2, ASB7, ART5, TAF9B, BCAM, NSUN6, PLEKHA3,
MINDY4, GPR17, MAGEL2, MMP7, SYNJ2BP, PXYLP1, RP1L1, SCG5, MAGEH1, ERMARD, ASPM, RPS6KA4, CLUH, NKAIN2, FNDC3B, TBCK, EXOC3, ZNF280D, SLC1A4, PRSS50, BMPER, SLC13A1, SGCZ, MRNIP, LANCL3,
MUC6, MPV17L2, FAM216A, GART, ARMCX1, SPAG7, RHBDL1, SLC17A9, PNMT, ZIC4, RRP15, TBC1D10C, IFT70A, GUF1, TENT5A, GTPBP10, ANAPC4, BMP10, COLEC11, CFI, FER1L5, LSM3, TMEM190, DEDD, CHMP6,
FXYD6, DNAI3, MEIG1, DHRS9, CYP1A1, PRC1, RERG, IQCB1, GAL, ARL4A, LRRC10, ZNF879, SLC44A2, GRPR, GUCD1, F8, BTF3L4, CPA4, PROM1, HAUS6, TNFRSF10A, SASH3, ASIC3, GPR101, SPINK8,
KIAA1328, RASSF1, CPSF4, CBX7, CLEC6A, NUP205, ZSWIM2, WTIP, TMPO, RASL12, BHMT2, OVGP1, MYCL, GALNT2, GDPD3, CCDC15, N4BP2L1, CMA1, RPN1, THSD7B, GPC5, SYT5, CYBB, PCDH18, BPIFB6,
MUC15, NFATC3, TGDS, PLAC8, PSME1, PCSK1, C18ORF21, TAF6, PPWD1, RFTN1, BLOC1S2, NKAPD1, HNRNPH1, IGSF1, LRIT2, ECEL1, PRELID1, ALDH1A3, F2RL2, TMEM222, DNTT, YY1, PCDHA11, VPS72, KCNQ1,
ETS2, TRAM1L1, HBS1L, CST5, GLG1, SDF4, GPR141, TTLL8, TMEM258, PDZD7, PAPLN, CCNO, RAD9B, DDX39A, OSCP1, OMD, HAS2, RCCD1, CPSF7, RSPH3, PHF13, RAD1, FAM174C, HPRT1, MAP3K11,
ALG6, NOTCH4, LSM12, FKTN, ADHFE1, AMIGO2, TMEM106C, CROCC, SPINT2, KLK12, EBPL, WNT5A, UPP2, MAPK15, TMEM175, TPO, TFR2, TFAP2B, EMC6, IL36A, FHL1, IGFBPL1, SSH3, ECE2, ERICH3,
TEDDM1, NAGS, GLT6D1, FBXO17, DISC1, EPHB3, MST1, RDH10, TRO, SLX9, RPL11, ADAM30, ENTPD8, TREM1, MXD3, IDH2, POC1B, BIRC2, DPH2, PPM1M, ZSCAN26, HPF1, PNMA5, TFCP2, BLTP1,
CEP112, FABP4, WFDC5, CDC25A, PSEN1, IL36R, IFT52, TARBP2, NEU4, CAPZA3, TMEM52, GFRA3, EDNRA, OS9, MGAT2, TCEA2, BAHCC1, CNOT2, NEIL2, HPDL, ANKRD65, TP53, RAD51B, TM4SF20, CASP4,
RXFP2, OBI1, FAM229B, OSBPL9, PEMT, TYR, P3H3, ACP6, HOXA3, UBE2H, ZNF91, VSIG10L, TUT1, TMTC4, DYNC1LI1, DNAJC13, BCL3, LIN28B, SOX12, NIPAL3, GRIK3, ARTN, SELPLG, CD99L2, ATG16L2,
GIGYF1, ZSCAN20, ALPK2, RING1, ERN1, TMEM186, BCL10, C9orf85, KCNJ2, TWIST2, HSD11B1, AGPAT1, ZNF362, FNDC9, FAM227A, CXCL2, PCYOX1, SH3BP5L, MAST1, CLCA2, CD180, KHDRBS2, TRAIP, ALDH4A1, OPHN1,
PSME3, CD300LD, NT5C3A, ETFA, MCUR1, ISL1, FKBP11, GMPS, KLHL14, WT1, PIGV, PPAN, UGT2B10, EDC4, SRPK3, UQCC2, ASCC3, ZFYVE16, RSBN1L, LIPT1, ANKRD24, CRISP2, WDR86, TMPRSS11A, ASB4,
OPRK1, PLD3, FBXL20, SIM2, CALCR, VSIR, GPBP1L1, CSPP1, HORMAD1, PABPN1, BSCL2, SYCE3, USP11, SERGEF, SOD3, PLEKHM1, ABAT, HMCN1, SLC2A2, METTL27, VPS28, IFIT1, DOK2, WASHC3, RNF7,
NUDT16, SLC7A10, TMEM219, TGFB1, PSMB4, TTC39A, NKTR, NSG2, SMCO1, TCF3, OAF, C9orf40, LYPD5, UTP14C, GTF2I, CADM1, CUL4A, ZCWPW1, CNFN, EED, EMP1, LRRC46, KLHL21, ELMOD2, GRB10,
PDX1, PASK, APOA1, NPHP3, TLX2, AKR1B10, SEMA3D, RSPO1, ARMC10, TAFAZZIN, VPS51, PRAP1, POPDC3, LYPD6, GLOD4, GPX1, PRPF19, ATP6V0A2, GET1, RPL10, EDA2R, FHL5, PTGR2, SST, NUP160,
COA3, PCDH19, MTNAP1, EXOC3L2, PLA2G4A, ESR1, PAM, HUWE1, OPRM1, REXO2, EXOSC7, TTC12, LILRB3, GANAB, KRABD3, RBBP6, CHRDL1, IRF8, SSR4, TDRD6, TYW1, TMEM54, AHCTF1, GHRL, CRNKL1,
ASL, SDHA, TAAR5, PIK3CG, ZMYM4, RABL2A, OIT3, TMPRSS15, VAT1L, CLK1, CCDC82, TTC27, SLC39A11, PPP1R18, KLKB1, NONO, SIM1, GABRG1, PFN4, TM2D3, RPP30, GPS1, BRWD1, LANCL1, PSPN,
MRPS31, TMEM183A, SP4, AVP, CHD1, PARM1, PITHD1, EBP, TAB1, MLST8, CDHR5, CUL7, CPA5, LY6H, WNT2, BUB3, MS4A8, NUDCD1, BARD1, CLDN9

Low expression (736):
CPA2, DPP7, SGMS2, EIF5B, MYO5B, GPR150, ZAR1, OSM, TIPRL, FBXL14, RNF181, ABCA6, CCDC157, SMAD3, MFSD8, FAF1, SLC36A3, PACSIN3, ITGB4, C19orf67, PTCD3, POP7, UBAC1, PXMP4, C1QTNF5,
ADRA1D, UNC50, PEX26, ZDHHC3, ABCD2, LATS1, LRP4, EXOC2, PABPC1L, HSD17B1, ANKRD12, GPR157, LRRC56, SMAD6, MKNK2, OSR1, WRN, MAP3K13, LRRC39, CAPN1, C8A, KIF9, GBP6, SLC26A4, MRPL55,
GATA6, PPP1R14D, SLC30A8, VTI1A, RAB11B, GPR152, LRCH4, FBXW9, FGFBP3, IFNGR2, HMGCL, ASGR1, CBY2, CCDC93, CDCP1, DNM2, IFT20, HOXD1, HOATZ, TBC1D22A, ORC1, BHLHA9, MZB1, XYLB, TAFA4,
PSENEN, CCDC174, ROBO4, ADTRP, TEP1, COPS9, TCEAL5, LRRTM3, ERF, CDKN3, TNS4, MYBPHL, IKZF5, RBPJ, MAGEB18, SEC14L3, OR11A1, TMEM238, MAN2A1, MAP1LC3A, SLC37A4, HOXD12, TTC9, NCF1, NUP62,
SLC12A8, CPLX3, KCNG4, OAZ3, CD7, XPOT, DUSP28, SUCNR1, HERPUD2, TMEM42, NSMF, TTLL6, FGD4, MAMDC2, DUSP12, NIF3L1, HOXC8, CKMT2, EPHA2, UBE2Q1, UBE2G1, NHP2, IRF4, ARHGEF19, GARIN5B,
SLC46A1, HSPB1, RAD52, RRAS, TBXA2R, RAB23, SUN2, ALG10, POLR1B, ACOT1, KATNIP, OTC, C19orf18, TPX2, PRRG2, RDM1, MMP8, REPS2, DNA2, RFT1, ENY2, TMTC2, IER5, PNPT1, SP7,
GAL3ST4, FNDC4, TAB3, RTF2, MCU, DDIT4, PHF21A, FCMR, IGFBP6, SUPT4H1, DIO3, GRXCR1, CALU, EGLN3, IL13, COL5A1, ZNF174, NKPD1, DLGAP4, BRSK2, SPECC1, BRPF1, AFAP1, SOCS4, P2RX4,
PHF21B, TRDMT1, PLEKHG5, TNFSF12, B4GALNT3, STAB2, RASEF, EGR2, JAKMIP2, ZDHHC8, FUT1, PTPRE, PHLDA2, ARMC3, ALG1, LTB, OR6K2, CCNE1, TOB2, SYNDIG1L, HYAL2, ZBTB45, ZNF282, PRRG1, FLVCR1,
ARAP3, TRMT61A, NAIF1, PLSCR5, PCDHGA6, UEVLD, RAB7A, FLT4, ZC3H4, SNX17, PLPP6, S100A14, DTX4, TRAK1, TAS2R14, BRI3, HOXA6, ABHD6, TRADD, CFAP70, PRKD2, KCNK6, ZNF367, SF3B4, AGFG1,
CD2, BMP1, FMC1, OR51I1, IL31RA, MRE11, AHDC1, ZBTB25, PRXL2C, SMOC2, SEMA3E, KLHL6, ACTA1, CARNS1, C8B, APOA2, CCDC166, POFUT1, STX19, YBX3, SLC4A10, KCTD15, ADGRF4, ZFTRAF1, SKIC2,
KLHL27, CCNY, USP44, EFL1, MBD1, C15orf61, FABP6, UNC119B, MTHFD1L, MCM5, ELK4, TBP, PRADC1, UBALD2, ZBTB35, CYB5D2, GABPB2, BCAS2, TRAF2, LPIN3, TMEM102, TMED5, DCP2, FNBP4, MIEF1,
NFATC4, ST3GAL6, GPR39, TRNP1, SKP2, RPF1, DNAI1, NEK6, PLEK, MYOC, WDFY2, ELP4, GRAMD2A, SCAMP2, AADACL4, IRAK4, GJB1, POLL, POP5, DGKZ, TTC16, RXFP4, DIAPH1, LGI2, AGAP3,
PEBP1, ECRG4, MRGPRX1, CEP57, ZNF212, TGFBR2, HAPLN1, AHNAK2, FGD3, RRAGD, CLDN14, KHDRBS3, TMEM230, GNB5, TSEN54, TAF2, ECM1, ZBTB43, STEAP1, RAPGEF5, LSR, TXLNA, CFAP251, CLEC4F, TMPRSS5,
BOP1, TDRP, GPR18, CPD, PTN, KRT82, ASCC1, LOC100505767, ABO, LRG1, DPH1, KDM7A, SYCN, ZNF592, WDR62, PDLIM4, HEATR3, RANBP17, ARHGAP32, S1PR4, UTS2R, COL14A1, CACNG3, GPR155, LPAR3,
PLGRKT, CACNB4, CELA2A, TUFT1, ZNF235, FBXW7, CABCOCO1, NECAP2, GAPDHS, SOX30, KLHDC7A, MRPL16, ZZZ3, CST9L, MLXIP, PCCB, NMUR1, PRPF8, NR6A1, TTC23, GCDH, STAG1, HS6ST1, SORT1, SF3B5,
A4GNT, C11orf87, NKAP, CLEC16A, NUMB, PLEKHO1, HARBI1, GNA13, MAN2A2, PCDHB16, NUDT22, RBKS, ZNF780B, MUTYH, GK, ASXL1, SLC25A37, NETO2, GPD1, PSRC1, MYO5C, MAPK14, GRINA, HSPB2, TSLIG3A,
KRT71, AK9, LAMC3, LYPLA2, URB2, MANEA, MLLT6, MPP7, C16orf86, TKTL2, HES2, SPATA3, KIF21B, FNTB, G0S2, KHDC4, ACTR6, MICU1, ARL6IP6, HOXB9, TANC1, ANKRD33B, TATDN1, EHBP1, OR2C1,
TP63, CLN8, RGS19, ICE2, PRR32, WDR89, PCID2, PLA2G4B, PABPC1, C11orf52, CREB3L4, CFAP53, KCTD18, CYP1A2, RAB3IP, UMODL1, SCMH1, TUSC1, SLC16A1, TSFM, FAM219B, DIRAS2, LALBA, PKIB, XPO4,
SERTAD3, CPB1, WDR36, ANKMY1, NPM2, ESF1, IMPA1, RBIS, ZBTB48, LRRC57, DCTPP1, DDX28, STK10, PIK3C2A, RNASEH2B, TRIM47, ABCA5, DUSP5, VGLL3, DAZ2, MS4A1, YIPF7, SLC17A7, TFDP2, ARL13B,
ADAP1, ZC3HAV1L, SMARCD1, SOAT1, P3H2, ACOX2, DDX25, RABEP2, KLHL31, SIAH3, FYCO1, SLC35C1, KANK2, TMEM177, ACTC1, ATG14, SHB, CABP2, PYGO2, OTOP1, SLC25A46, ZC3HAV1, TRIOBP, OFD1, RBPMS2,
C11orf86, ESCO2, CCL19, NIFK, BNIP1, CPN1, GML, KIF20A, DLGAP3, SERPIND1, MAGEA10, CFAP126, POLR1F, DOK4, OARD1, ERICH6B, ZNF770, SLC37A2, TBC1D31, PCF11, RAB4A, ATF4, TBX22, FLNC, GLCCI1,
CPN2, NSUN5, CFL2, LIAT1, OGDHL, LACTB, SLC5A6, THEM6, PTCHD4, EPHA3, INSM2, CIITA, FAM163A, CCDC102A, SKIC3, ANKIB1, SLITRK5, TMEM170A, LRIG2, MAP7D1, BTBD10, THAP12, INPP5D, LCAT, H2AJ,
TOMM22, NOL8, RNF4, UGP2, ATP6AP2, INTS6L, TRIAP1, RNF126, PUS7L, CCDC14, POMT1, TNNC1, TFIP11, CXCR6, CLEC12B, HOXA9, MOB1B, GJA3, ENTR1, SFTPA1, MYO6, SCN4A, ZNF559-ZNF177, ARL4D, FRMD5,
MCCC1, CDKL4, TRIM71, ZKSCAN3, TTC39B, GANC, PACRG, DQX1, DHPS, ACBD6, OPA3, SCN3A, VSIG1, SYTL1, CDV3, PTPN22, RTL4, GLRX2, CSTF1, MFRP, G2E3, KDM8, BACC1, PCDHAC2, LSM14B,
IL9R, DEXI, KRT35, CFAP91, CCDC70, CCDC33, CCR3, SH3PXD2A, ZNF22, OVOS2P, C2CD3, SIGMAR1, BUB1, CLMP, DDX46, MAPKAPK3, LOC100652824, ENTPD7, IFT88, SEC14L4, STX8, ZDHHC18, PRKAG3, LRBA, NXNL2,
AK7, KCNMB2, LRRC10B, USP42, ACOT4, CTR9, TEX12, C1orf216, NHSL1, RECQL, CD40LG, UQCC6, SETD7, YES1, MRGPRF, TGS1, VNN1, ACTRT2, IL1RAPL2, LZTS2, PRKCZ, PELP1, HEPACAM2, CENATAC, DAPP1,
HOXD3, KCNJ11, OR1L8, LOC101928761, PINX1, ACAT2, PDCD10, FPR2, APOBEC2, LYST, TM6SF1, RGS7, ZNF688, TMEM135, ARID1A, ZNF526, PRKCI, ZNF426, INIP, MED23, ATXN3, ORAI2, LMTK2, DMAC1, LCP1,
RBM46, CFAP221, TEPSIN, YEATS4, TMEM116, ORC6, ZWILCH, DEF6, SAXO2, SLC26A9, ANXA6, LDLRAD3, FAM107B, PGAP3, PBK, MINDY3, DEPDC1, TP53INP2, KCTD5, POLR3G, COL8A2, RGS20, SF3B3, GDNF, APOA4,
APAF1, ARHGAP21, ANKLE1, ROM1, PDGFA, KDM2B, MIX23, PYROXD1, UBASH3A, JAK1, RSPO4, RSRC1, ARPP19, TMEM232, CPAP, AIRE, ZNF469, NOX1, MESP1, STAT5A, MRPL24, SCTR, ZBTB38, CCR7, DDX49,
CASZ1, PPP3CC, SMCR8, EPHX4, CYP39A1, MRO, MIEN1, PKN3, TLK1, DPM2, PRR29
